Gene set: PMC3102668-pone.0019774.s021.xls-LT6 Vs LT5-up Regulation-Human Gene
Species: Homo sapiens
Database: Enrichr library Rummagene signatures
Study: PMC3102668
Set type: gene sets mined from supplementary tables of open-access papers
Resource: https://rummagene.com/

Labelled up (83):
COQ5, NDUFS2, JAK1, CCNG1, PGAM2, PGK1, PPP3CC, COX7C, ACO2, LYPLA1, ANGPTL4, ENO3, RPS20, RPSA, PDXK, NDUFB6, FABP3, DDIT4, RPSA2, THBS1, NME1-NME2, TUBA4A, TPM3, NDUFB9, SOD2,
VPS37A, TGM2, GADD45G, TNC, ATP5PO, SERPINE1, PSMD4, UGP2, LDHB, HADHA, CA14, SHMT2, PRDX6, ARAF, AHCY, GLUL, CKM, ATF4, FMO1, PPA1, PSMA4, ATP5F1B, ARG2, PSMC5, NME2,
PSMB7, IDH3A, CKMT2, ACTN2, NME2P1, NDUFV2, ECH1, GOT1, CFB, DAD1, ACACB, MTA3, ADSL, CCDC6, ARPC5L, MYH7, PPP1CB, GADD45A, PSMB5, CACNG1, TPM2, ACADM, UCHL1, ATP5F1A, PFKM,
SLC2A4, ACADL, GPX1, CFL2, PLA2G7, ETS2, ATP1A2, SUCLG1
